# FGFR1 ligand binding and activation

Organism: Homo sapiens
Source: Harmonizome dataset Reactome Pathways 2014
Set type: pathway

Genes (14):
- FGF1 (fibroblast growth factor 1)
- FGF10 (fibroblast growth factor 10)
- FGF17 (fibroblast growth factor 17)
- FGF2 (fibroblast growth factor 2)
- FGF20 (fibroblast growth factor 20)
- FGF22 (fibroblast growth factor 22)
- FGF23 (fibroblast growth factor 23)
- FGF3 (fibroblast growth factor 3)
- FGF4 (fibroblast growth factor 4)
- FGF5 (fibroblast growth factor 5)
- FGF6 (fibroblast growth factor 6)
- FGF8 (fibroblast growth factor 8)
- FGF9 (fibroblast growth factor 9)
- FGFR1 (fibroblast growth factor receptor 1)

Link: http://www.reactome.org/PathwayBrowser/#/R-HSA-190242
